# developmental and epileptic encephalopathy 118

Organism: Xenopus tropicalis
Source: Alliance of Genome Resources disease annotations
Evidence codes: IEA electronic annotation

A developmental and epileptic encephalopathy that is characterized by early-onset refractory epilepsy, severe global developmental delay usually with absent speech, hypotonia evolving to spastic quadriparesis, nystagmus, cortical visual impairment, and hematologic abnormalities that has material basis in heterozygous mutation in the TMEM63B gene on chromosome 6p21.

Associated genes (1):
- tmem63b (transmembrane protein 63B): implicated via orthology, IEA based on TMEM63B (Hsa)

Identifier: DOID:0061176
Parent terms: is a autosomal dominant disease; is a developmental and epileptic encephalopathy
